BIOCARTA_NTHI_PATHWAY
Mus musculus, MSigDB 2026.2.Mm, BioCarta pathways

NFkB activation by Nontypeable Hemophilus influenzae. The role of Hemophilus influenzae in ear infections and chronic obstructive pulmonary disease includes the induction of an inflammatory response through activation of the transcription factor NF-kB. In addition to activation of inflammatory cytokine genes like IL-1 and TNF, H. influenzae activates TLR2 expression and genes involved in mucus production. Hemophilus influenzae activates NF-kB by multiple mechanisms, starting with activation of the Toll-like receptor 2 (TLR2) by the p16 protein in the H. influenzae outer membrane. TLR2 plays a key role in innate immune responses and is expressed in high levels in lymphoid cells as well as low levels in epithelial cells. The role of TLR2 was supported by blocking NF-kB activation with a dominant negative TLR2 and increasing it with transfection of a normal TLR2 gene. TLR2 in turn activates TAK1, which activates two divergent signaling pathways. One of these pathways leads to IkB kinase activation, IkB phosphorylation and degradation, releasing the NF-kB heterodimer to translocate into the nucleus and activate transcription of target genes. In the alternate pathway, TAK1 also activates NF-kB through a Map kinase pathway, activating p38 and NF-kB in a nuclear translocation independent manner. Investigation of the mechanisms of H. influenzae signaling involved in NF-kB activation may provide the information needed to develop better treatments for inflammatory conditions caused by this pathogen. Other pathways modulate the role of NF-kB in H. influenzae pathogenesis. Glucocorticoids widely used as anti-inflammatory drugs increase TLR2 activation by H. influenzae through the NIK/I-kB kinase pathway, while they repress the p38 dependent activation of NF-kB. The repression of the p38 pathway by glucocorticoids occurs through activation of the MAP kinase phosphatase-1 (MKP-1) which dephosphorylates and deactivates p38. Another aspect of the inflammatory response to H. influenzae infection is the production of excessive mucus, contributing to the overall symptoms of infection. NF-kB activation of the Muc2 gene contributes to mucus overproduction, in addition to H. influenzae activation of the TGF-beta receptor, activating SMAD transcription factors SMAD3 and SMAD4. Understanding mechanisms that modify H. influenzae signaling will contribute to further understanding the pathogenesis and treatment of ear infections and chronic obstructive pulmonary disease.

Members (22):
- Chuk (conserved helix-loop-helix ubiquitous kinase)
- Crebbp (CREB binding protein)
- Dusp1 (dual specificity phosphatase 1)
- Ep300 (E1A binding protein p300)
- Ikbkb (inhibitor of kappaB kinase beta)
- Il1b (interleukin 1 beta)
- Map2k3 (mitogen-activated protein kinase kinase 3)
- Map2k6 (mitogen-activated protein kinase kinase 6)
- Map3k14 (mitogen-activated protein kinase kinase kinase 14)
- Map3k7 (mitogen-activated protein kinase kinase kinase 7)
- Mapk11 (mitogen-activated protein kinase 11)
- Mapk14 (mitogen-activated protein kinase 14)
- Myd88 (myeloid differentiation primary response gene 88)
- Nfkb1 (nuclear factor of kappa light polypeptide gene enhancer in B cells 1, p105)
- Nfkbia (nuclear factor of kappa light polypeptide gene enhancer in B cells inhibitor, alpha)
- Nr3c1 (nuclear receptor subfamily 3, group C, member 1)
- Rela (Rela proto-oncogene, NFKB subunit)
- Smad3 (SMAD family member 3)
- Smad4 (SMAD family member 4)
- Tgfbr1 (transforming growth factor, beta receptor I)
- Tgfbr2 (transforming growth factor, beta receptor II)
- Tnf (tumor necrosis factor)
